Organism: Candida albicans SC5314
Source: Gene Ontology annotations
Aspect: cellular component
Evidence codes: IEA electronic annotation

Genes annotated directly: located in, IEA (9):
- BUB1 (protein kinase)
- BUB2 (Bub2p)
- CDC28 (cyclin-dependent serine/threonine-protein kinase)
- MOB1 (Mob1p)
- SPC98 (Spc98p)
- TUB4 (gamma-tubulin)
- CLB2 (B-type cyclin)
- SPC97
- CDC15 (serine/threonine protein kinase)

GO term: old mitotic spindle pole body
The spindle pole body that exists in a cell prior to spindle pole body duplication. An old spindle pole body segregates to the daughter cell upon mitosis, and lacks active proteins involved in signaling exit from mitosis.
Identifier: GO:0071957
Synonyms: old SPB
Parent terms: is a mitotic spindle pole body
